Transcription factor: Znf385a (zinc finger protein 385A)
Species: Mus musculus
Database: TFLink, small- and large-scale evidence

Targets (2):
- Trp53 (transformation related protein 53)
- Cebpa (CCAAT/enhancer binding protein alpha)
